calcium-dependent activation of synaptic vesicle fusion
Caenorhabditis elegans, Gene Ontology annotations

The regulatory process by which increased cytosolic calcium levels lead to the the fusion of synaptic vesicles with the presynaptic active zone membrane by bringing primed synaptic vesicle membrane into contact with membrane presynaptic active zone membrane.

Identifier: GO:0099502
Parent terms: is a positive regulation of synaptic vesicle fusion to presynaptic active zone membrane; part of synaptic vesicle exocytosis
Aspect: biological process
Evidence codes: IBA biological aspect of ancestor

Genes annotated directly: involved in, IBA (10):
DH11.5, snt-5, snt-3, snt-1, snt-4, T27E4.1, snt-6, cla-1, snt-2, rbf-1
